Organism: Homo sapiens
Source: ChEA3 tissue library, adipose
Content: genes co-expressed with the factor in samples of this tissue

Co-expressed genes (300):
KIF26A, ID1, KANK3, NHERF2, RASIP1, LYL1, EGFL7, AVPR2, MAP3K11, BCAM, JAG2, SEMA3F, PALM, SH2D3C, VWA1, CRIP2, NPDC1, TINAGL1, CLDN5, SPNS2, KLF2, TRIM47, TCF15, PTP4A3, LFNG,
INF2, GIMAP1-GIMAP5, EML3, C2CD4C, SCARF1, HES5, SOD3, PNPLA2, AC255361.1, EPHB4, CPLX1, H1-10, RP11-81M19.3, LIPE, ZBTB46, GJA4, RNPEPL1, CCM2L, CASKIN2, SIGIRR, TMEM204, SLC2A4RG, LRP5, USF2, ADM5,
CLEC14A, COL18A1, SPSB3, EXOC3L1, HSPA12B, PACS2, TNK2, LZTS2, RAB11B, DAB2IP, KMT2B, SIN3B, TSPAN4, PIM3, ABCA2, LOC440461, NRARP, TMC6, ZNF358, CROCC, AGPAT2, TMEM259, PKN3, CFD, LIMS2,
INPP5E, SLC12A7, ABHD17A, EXD3, TBC1D22A, ASPNAT, INAFM1, ARRDC1, JUP, CEBPB, NOXA1, CIMAP1B, LRP3, ATP5F1D, LTBP4, XAB2, EXOC3L2, ZNF219, TLE2, DGKZ, UCKL1, CSNK1E, TAMALIN, PNMA8B, PLVAP,
ZDHHC8, TNFRSF18, JUND, NOTCH1, C1QTNF4, RNF208, GSDMD, GLI4, BOK, GPR146, ERF, PDGFB, EGLN2, TJAP1, KIFC3, ZNF865, VEGFB, YPEL3, MUM1, RXRA, DLL1, CDKN1C, WNT11, FOXS1, TRIM8,
GAS2L1, LAMA5, NPEPL1, MYH14, CIMAP1D, CLEC3B, BAHCC1, DOCK6, TNFRSF14, PRR14, CYGB, KIFC2, TAOK2, PLEKHG5, PRKD2, ACBD4, TBKBP1, EFNB1, ESAM, CST3, PARP10, REXO1, CEBPA, MYO15B, TNFSF12,
MTA1, SSBP4, SEMA6B, RAMP2, DHH, HAPLN2, RARRES2, PPP1R12C, TFEB, DENND4B, ARHGEF40, CTBP1, ZMIZ2, MMRN2, MMP15, PTPN23, SF3A2, GET4, TYMP, GRAMD4, FBRSL1, SOX17, ZBTB7B, ZFTRAF1, MAP3K10,
ARHGEF15, RHOT2, SH3GLB2, STK40, PITPNM2, PLA2G6, FCGRT, LGI4, TESK1, NYNRIN, SYCE1L, CBFA2T3, TAF1C, SH2B1, DGAT1, ZNF467, ULK1, AVP, SYNGR2, TLNRD1, TBC1D17, PNPLA7, RASSF10, GRK2, TRARG1,
TNS2, CPTP, GTPBP6, SKI, GDPD5, LHX6, BRF1, FRS3, TMEM88, SLC43A2, TLE5, HIP1R, SAP25, PCDH1, SHANK3, MMP28, ADIRF, ARHGAP4, GIGYF1, CHRD, SDR39U1, ARHGEF1, ADAM15, C1orf159, DDAH2,
CDC37, FOXP4, CTIF, DPP7, GPX1, RP11-53M11.5, LRRC10B, MTMR9LP, PPP1R13B, SETD1A, TMEM175, GPR4, TBX2, SLC8B1, GATA3, RP11-274B21.3, ADRA2A, SMTN, EHD2, RAMP3, MBD6, MXD4, MOB2, DCAF15, COXFA4L2,
CARD10, REPIN1, HDAC10, MYO7B, CITED4, HIC1, CHCHD10, NUBP2, MAN2C1, HEXIM1, PRR12, HSF4, MLXIPL, CDK10, TELO2, PPP1R14A, PATZ1, UNC93B1, ZBTB7A, ENGASE, C16orf86, N4BP3, RGS11, PRR5, DLX5,
MRPL41, SNRNP70, LIME1, GPX4, TCF7L1, ARHGAP33, HLA-F, POLR2E, ABTB1, TPSAB1, DECR2, RP11-229P13.27, AKAP17A, ALDH16A1, PLA2G4B, RRAS, CHERP, GIT1, USHBP1, TRIP10, SCGB3A1, NOP53, PPP1R16A, FLYWCH1, MED15

Transcription factor: SOX18 (SRY-box transcription factor 18)
